Organism: Schizosaccharomyces pombe
Source: PomBase single-locus phenotype annotations

Genes whose perturbation gives this phenotype (2):
- rec12 (DNA topoisomerase type II (DSB-forming) Rec12/Spo11): rec12delta (deletion, microscopy) PMID:22582262
- sme2 (ncRNA): sme2delta1-574 (partial_nucleotide_deletion, Not assayed or wild type, microscopy) PMID:22582262; sme2deltaD (partial_nucleotide_deletion, Not assayed or wild type, microscopy) PMID:22582262

Phenotype: normal rate of homologous chromosome pairing at cis-acting homologous chromosome pairing region
A cellular process phenotype in which the rate, or speed, of homologous chromosome pairing during meiosis (synapsis) is normal (i.e. indistinguishable from wild type) at a cis-acting homologous chromosome pairing region such as the sme2 locus.
Identifier: FYPO:0003121
Synonyms: normal rate of homologous chromosome pairing at meiosis at cis-acting homologous chromosome pairing region; normal rate of synapsis at cis-acting homologous chromosome pairing region
Parent terms: is a normal homologous chromosome pairing at cis-acting homologous chromosome pairing region
